Organism: Danio rerio
Source: Alliance of Genome Resources disease annotations
Evidence codes: IEA electronic annotation

Associated genes (1):
- septin12 (septin 12): implicated via orthology, IEA based on SEPTIN12 (Hsa)

Disease: spermatogenic failure 10
A spermatogenic failure that is characterized by defects in the annulus or the ring-like structure located at the distal end of the flagellar midpiece the autosomal dominant inheritance of that has material basis in mutation in the SEPT12 gene on chromosome 16p13.
Identifier: DOID:0070178
Synonyms: spermatogenic failure with defective sperm annulus; SPGF10
Parent terms: is a autosomal dominant disease; is a spermatogenic failure
